Phenotype: Cystic lesions of the pinnae
Species: Homo sapiens
Database: Human Phenotype Ontology gene annotations
Identifier: HP:0010723
Parent terms: is a Abnormal pinna morphology

Genes with this phenotype in their diseases (1):
- SLC26A2 (solute carrier family 26 member 2): diastrophic dysplasia (OMIM:222600)
